Organism: Homo sapiens
Source: GenCC gene-disease validity submissions

Genes (1):
- TRMT1 (tRNA methyltransferase 1): moderate (autosomal recessive, Ambry Genetics); definitive (autosomal recessive, Ambry Genetics); strong (autosomal recessive, Labcorp Genetics (formerly Invitae)) PMID:21937992 PMID:26308914; limited (autosomal recessive, G2P) PMID:21937992; 1 more

Disease: intellectual developmental disorder, autosomal recessive 68
Identifier: MONDO:0032665
